# non-syndromic X-linked intellectual disability 100

Organism: Xenopus laevis
Source: Alliance of Genome Resources disease annotations
Evidence codes: IEA electronic annotation

A non-syndromic X-linked intellectual disability characterized by mild to moderate intellectual disability that has material basis in hemizygous mutation in the KIF4A gene on chromosome Xq13.1.

Associated genes (1):
- kif4a.S (kinesin family member 4A S homeolog): implicated via orthology, IEA based on KIF4A (Hsa)

Identifier: DOID:0112040
Synonyms: INTELLECTUAL DISABILITY, X-LINKED 100; MRX100; XLID100; X-linked intellectual developmental disorder 100; X-linked mental retardation 100
Parent terms: is a non-syndromic X-linked intellectual disability; is a X-linked recessive disease
